E2F6 (E2F transcription factor 6)
Homo sapiens, ChEA3 tissue library, muscle

Content: genes co-expressed with the factor in samples of this tissue

Co-expressed genes (300):
POPDC3, GNPAT, ANKRD46, NIPSNAP2, PDHX, COX10, VDAC3, MRS2, NIPSNAP3B, KCMF1, EPM2A, GKAP1, ATPAF1, GFM1, HSF2, GYG1, SLC25A12, ENSA, MRPL15, RAF1, FAM220A, TAPT1, YIPF7, PLAAT1, CUTC,
CHCHD3, SRRD, UBE2D1, SFXN4, FAM47E-STBD1, SETD3, LSMEM1, RPUSD4, BTBD1, SUCLA2, UBE2G1, DLD, UQCRC2, DUSP28, TMEM38A, PKIA, FAF1, FUNDC2, EIF4E3, SLC25A4, PPM1B, SMCO1, DLAT, ISCA1, NMNAT3,
DUSP3, RCHY1, DIS3L, GRSF1, CNBP, UQCRFS1, C22orf39, LTAP1, ACADM, LRRC39, PPP6C, UBE2QL1, CAP2, ACAT1, RRAGD, COQ7, C11orf71, FBXL17, TMLHE, CUL2, MYOZ1, DNAJA3, PRKN, FBXO45, WWP1,
DCAF6, NGRN, AIMP2, HJV, UQCC1, TMEM233, UBE2D4, TRMT1L, NGLY1, GOT2, SAMM50, AKAP7, PHYH, EIF3J, ENO3, QRSL1, POLB, DUSP13B, DCUN1D2, HSDL2, DBNDD2, CAB39, NT5C3A, NNT, STAU2,
KAT2B, FXN, KPNA3, AMIGO1, ALDH5A1, SGCG, TARS3, CLIC5, OSBPL11, ASB8, RPL3L, RPRD1B, NDUFAF6, FASTKD5, ILRUN, USP38, CLPX, RAVER2, COQ2, FKBP3, PRKAB2, ST3GAL3, SDHB, COQ10A, LGALSL,
MYOZ3, C19orf47, MRPS18B, NAA30, ESRRA, PRKAR2A, RPP14, PHKA1, CLYBL, SIRT5, FECH, HADH, KCNS3, MYOT, IMMT, CUL3, PPP3CB, TM6SF1, IDH2, PLPBP, NDUFA9, TMOD4, SLN, ETFDH, DUSP29,
AKTIP, PGM1, TCAIM, DUSP26, CCDC43, MAPDA, PDCD2L, TSPAN7, CYC1, CD38, COQ6, CS, PTGES3L, MTFR1L, PRKCQ, DHRS7C, UBAC1, EIF2B5, FAM78B, UQCRC1, GUF1, CHCHD4, CASQ1, WI2-1896O14.1, GPD1L,
MB, FBXO3, IMPA2, FDX1, PNPLA4, ASB12, OSBPL1A, RTN4IP1, RORC, MROH8, PHKB, APOBEC2, ANKRD23, XK, FEM1A, DNAJB5, COBL, MFN2, FITM1, LRRC20, PPTC7, PRUNE1, UBL4A, OGDH, LRPPRC,
HCCS, AFG3L2, ANKRD40, MRPL35, COQ3, ADSS1, CLCN4, NDUFS3, BAG1, BTBD6, TMEM143, NDUFA5, ST6GALNAC2, PIP4K2B, CFL2, VAPB, CCDC69, CACNA2D3, TIMM21, PRADC1, NDRG2, ACYP2, SLC25A30, GMPR, CACNG6,
KLHDC3, GTF3A, SUCLG1, CUL4A, LRRC2, RAB4A, DGLUCY, SDHD, ANAPC16, AGL, EIF2B3, ADHFE1, CIPC, PMF1, NDUFS1, IL17D, HADHB, PYGM, ADSL, PFKM, CKMT2, FXR2, PEBP4, P2RY2, ZC3HC1,
COA8, IDH3B, ECSIT, ETFA, CKM, BZW2, GID4, TADA2B, KAT14, KANSL2, PRKRA, PHTF2, COQ8A, CAMK2A, PLPP7, ACO2, KBTBD12, CAMK2G, SMPX, COQ9, C1orf21, EEF1A2, SPRYD7, COPS5, ASB4,
AMPD1, ART3, XTBD1, SHISA4, MPC1, SLC25A11, ANK1, ZNF41, CNNM4, ACADS, MAOB, CNBD2, NRG4, NAA50, RILP, MTRR, GAMT, SCN1B, ZNF76, NDUFB9, PPP1R3C, BOLL, ACADSB, PTPN3, CDC37L1
